Organism: Homo sapiens
Source: KEA3, NetworKIN library
Content: substrates predicted by NetworKIN

Predicted substrates (158):
ABCA1, ADCY1, ADCY3, ADCY6, ADCY8, ADCY9, ADRB1, ADRB2, AKAP4, AQP2, AR, ARHGAP29, ARHGDIA, ATF4, BAD, BCL2L11, BRAF, BRCA1, BTG2, CABP4, CACNA1H, CACNA1S, CACNB1, CACNB2, CACNB4,
CACNG2, CACNG3, CACNG8, CARD11, CDC25A, CDC25C, CFTR, CGN, CLDN5, CREB1, CREBBP, CTNNB1, DPYSL2, ELF3, EP300, EPB41L1, ERCC5, ESR1, ETV5, EZR, FBXO5, FLNA, FRAT1, GJA1, GJB1,
GJD2, GLI1, GLI2, GLI3, GRIA1, GRIA2, GRIA4, GRIN2B, GUCA1B, HCFC1, HDAC2, HMGB2, IGF1R, IL1A, INCENP, IQGAP1, IRS1, IRS2, ITGA4, ITPR2, ITPR3, KCNB1, KCNH2, KCNJ1, KCNJ13,
KCNMB4, KCNN4, KCNQ1, KCNU1, LIPE, LRPAP1, MAPK1, MAPK3, MYLK, MYLK2, NCOA3, NCOR1, NDRG1, NGFR, NHERF1, PAK4, PDE11A, PDE3A, PDE3B, PDE4A, PDE4B, PDE4C, PDE4D, PDE5A, PDE7B,
PDE8A, PDE8B, PGR, PIK3CD, PLCB3, PLEC, PLIN1, PLK1, PPP1R12A, PPP1R1A, PRKACA, PRKACG, PRKAR1A, PRKAR1B, PRKAR2A, PRKAR2B, PRKCA, PRKCG, PRKD1, PRKD3, PRL, PSEN1, PXN, RAF1, RALA,
RAP1A, RAPGEF2, RAPGEF6, RASGRF1, RASGRF2, RB1, RCAN1, RCHY1, RHOA, RTN4, RYR2, SCN5A, SLC12A2, SLC9A3, SNAP25, SPN, SRC, SRI, SUPT7L, TCF7L2, TGFB1I1, TJP1, TJP3, TNP2, TRPC3,
TRPC6, USF1, VAMP2, WRN, WT1, YWHAB, YWHAH, YWHAZ

Kinase: PKAbeta
